rosette-forming glioneuronal tumor
Rattus norvegicus, Rat Genome Database disease ontology annotations

A central nervous system benign neoplasm that is characterized by the presence of neurocytes forming pseudorosettes and astrocytes which contain Rosenthal fibers.

Identifier: DOID:0081284
Synonyms: RGNT; rosette-forming glioneuronal tumour
Parent terms: is a central nervous system benign neoplasm
Evidence codes: ISO sequence orthology

Genes annotated directly (5):
- Fgfr1 (Fibroblast growth factor receptor 1): ISO from ClinVar PMID:14602678
- Nf1 (neurofibromin 1): ISO from ClinVar PMID:21520333
- Pik3ca (phosphatidylinositol-4,5-bisphosphate 3-kinase, catalytic subunit alpha): ISO from ClinVar PMID:15016963
- Pik3r1 (phosphoinositide-3-kinase regulatory subunit 1): ISO from ClinVar PMID:27993330
- Rnf216 (ring finger protein 216): ISO from ClinVar PMID:26822237
